GOBP_INSULIN_SECRETION
Homo sapiens, MSigDB 2026.2.Hs, GO biological process

insulin secretion

Exact source: GO:0030073

Members (176):
AACS, ABAT, ABCA12, ABCC8, ACSL4, ADCY5, ADCY8, ADCYAP1, ADRA2A, ADRA2C, ALDOA, ALOX5, ARRB1, BAD, BAIAP3, BLK, BMAL1, BMP8A, BRSK2, C2CD2L, CACNA2D1, CACNG4, CAMK2G, CAMP, CAPN10,
CARTPT, CASR, CCL5, CCN3, CD38, CDK16, CELA2A, CGA, CHGA, CLOCK, CLTRN, CPLX1, CPLX3, CPT1A, CYB5R4, DOC2B, DRD2, DYNLL1, EFNA5, EIPR1, ENSA, EPHA5, FAM3B, FAM3D, FFAR1,
FOXA2, FOXO1, FSHB, FSHR, G6PC2, GAL, GCG, GCK, GHRL, GIP, GIPR, GLUD1, GNAO1, GNAS, GNAZ, GPER1, GPLD1, GPRC6A, HADH, HLA-DRB1, HNF1A, HNF1B, HNF4A, IFNG, IL1B,
IL6, IL6R, IL6ST, INHBB, IRS1, IRS2, ISL1, JAGN1, JAK2, KCNA5, KCNB1, KCNJ11, KCNK16, KLF7, LRRC8A, MAFA, MCU, MIDN, MLXIPL, MRGPRE, MTNR1B, MYRIP, NADK, NEUROD1, NKX6-1,
NLGN2, NMU, NNAT, NOS2, NPFF, NR0B2, NR1D1, NR1H4, OSBP, OXCT1, PARK7, PCK2, PDE8B, PDX1, PER2, PICK1, PIM3, PLA2G6, PPARD, PPP3CB, PRKACA, PRKACB, PRKACG, PRKCA, PRKN,
PSMD9, PTPRN, PTPRN2, RAB11B, RAB11FIP2, RAB11FIP5, RAB3A, RAC1, RAPGEF3, RAPGEF4, RBP4, REST, RFX3, RFX6, RIMS2, RPH3AL, SELENOT, SIRT3, SIRT4, SIRT6, SLC16A1, SLC25A22, SLC2A2, SLC30A8, SLC8B1,
SLC9B2, SNAP25, SNAPIN, SNX19, SOX4, SRI, SRRM3, SSTR5, STX1A, STX4, STXBP4, SYBU, SYT7, TARDBP, TCF7L2, TFAP2B, TM7SF3, TNF, TRPA1, TRPM4, TRPM5, TUNAR, UCN3, UCP2, UQCC2,
ZBED6
